Relations of Homo sapiens NLN in MSigDB transcription factor motif sets, through Pathway Commons

NLN has its expression controlled by FOXF2; FOXM1; FOXO4; JUN; LEF1; MYC; ONECUT1; PAX4; TCF3; YY1.